# ZNF282 (zinc finger protein 282)

Organism: Homo sapiens
Source: TFLink, small- and large-scale evidence

Targets (948):
SLC2A4RG, SLC35A5, NHSL3, LIG4, NEMP2, CRIPAK, PSMA6, STK32B, MTG1, SMAD3, PDIA2, UBR3, PKIA, SNX9, SACK1A, PLEKHJ1, ARPC4, SLC25A4, LPCAT1, TMEM131L, MCRIP2, ATG3, HBE1, MYADM, PHF1,
DHDDS, CTXN1, METTL21A, STAU2, FIBP, MAPK14, RNASEH2B, ANKRD40, RETREG3, PRKCQ, TBCD, TMC6, IST1, SLC35G1, IGSF11, RAB6B, CHIC2, OBSL1, SMYD2, PCSK4, RADIL, BRPF1, CNIH2, PEX10, CDKN1C,
NEURL1B, CLCF1, NPHP3, WDR37, VDAC3, MAK16, SHLD2, ZMIZ1, TRPM7, HDLBP, SEC62, ACVR1, CD2AP, PERP, CPTP, KLF3, TMEM198, ATAD3A, ZNF775, ZNF83, VAC14, FSIP1, CHAF1A, ARF3, DDX59,
FNIP2, ZNF428, EIF2S3, SELENOS, PIM3, RIN1, PHLPP1, CNNM3, SURF4, HNRNPU, STIM1, RPS7, LYL1, OR51B5, VPS9D1, PLAG1, MCAM, MICOS10-NBL1, NLRP1, GPR137, TMEM18, CLTA, VAX2, PLEKHH2, FGD4,
RNF19A, AP4B1, PRRT2, HSD17B8, C1RL, SELENOV, WASHC2C, DPYD, TTC23, ANKRD31, RNF167, MYPOP, AKAP8, TBPL1, AURKA, CTSZ, LIN9, SRCAP, MAFG, ARPC4-TTLL3, TSG101, RAD50, TUBGCP5, CREM, RFC5,
RPL7A, MAPK8IP3, ATPAF1, MAZ, TUBG1, JADE3, RXRA, SLC25A10, MYH10, ANPEP, CCDC136, QSER1, MEF2A, ERCC6L2, THOC1, RUNX1, ALDH4A1, STX16, CISD3, APLP1, NPTN, RFK, PER1, TMBIM1, THEM4,
FASN, SOCS3, TNFRSF12A, MEX3D, CDK17, H4C1, SLC39A3, SLC8A2, CCDC12, EHBP1L1, ZNF653, NEDD4L, HES2, BCAP29, POLR1G, PUM2, PTGES2, LCOR, SCAMP5, ZBTB14, ARHGAP21, ATN1, AKAP1, ASXL1, IRF1,
CCDC127, TAB2, KAZALD1, DONSON, PTPRN, KIF1C, PPP1R13L, NCOA2, AKTIP, CDK11A, AVPI1, CCDC57, ZBED11, CDKN2C, UTP4, POMGNT2, TMEM191B, UROD, FSTL3, THAP2, ABCD1, FHL3, BZW1, ZNF106, HPF1,
ZNF641, SMG7, TNNT1, GET4, PHPT1, ATP2A3, SGK3, ERGIC2, NAA35, MARCHF6, APOBEC3B, TMEM64, ZNF395, QRICH1, NCOA4, TIGAR, HMGA1, DCAF6, LSM14B, USP20, KCNH5, MICAL2, SYCP2, SYNM, ZFP91-CNTF,
ZDHHC8, SNAP47, ZNF846, ASIC4, JUP, RRP1B, RPL17-C18orf32, ZBTB12, SRGAP2, SLC71A3P, STXBP4, SPEN, DESI2, FOSL2, MLST8, TMSB10, ACP5, PPCDC, USP39, WDR38, OFD1, UBE2O, TICAM2, NAA60, RC3H2,
AKT3, VPS4A, MAPK8, TFDP1, C11orf21, NEURL2, MMP15, MMS19, XPC, BEND3, MTCL2, BCAP31, HMX3, ANKRD13B, GNAO1, NDUFB2, BAMBI, ALAD, NMUR1, DMXL1, FAM53A, FAM131A, VPS26A, CIP2A, TSSK3,
NAPRT, TUBB2A, TRIM44, MGME1, UCP2, DNMT3B, TEAD1, MICALL1, ATAD2, ZNF510, DAZAP1, RAB3B, AGPAT2, NFIB, PTPN11, DRAP1, APOBEC3C, TEX38, EXOC3L2, PRKACA, SYDE2, ZNF346, U2SURP, CYP4F3, RUMY1,
ETFA, PDCD4, NAB1, HEMK1, YBX1, KMT2C, CALM1, SPDL1, TRAJ23, FOXRED2, DEDD, GNB1, EIF1, STYXL1, RARA, PTGS1, IL1R1, SEPTIN2, SLC35E2A, PIK3R3, DRC4, PTEN, PRDX1, RASSF7, ENPP1,
WDR73, RPL6, AHI1, ANK1, NUP153, SF3A2, KIF13A, NOC2L, HSPA9, LARGE2, NR2F6, RALGDS, DCAF16, JMJD1C, ST7, LCORL, PDGFA, ICMT, SENP5, HS3ST3B1, MAPK8IP2, FAM76A, ANKS1B, RPL12, PPP5D1P,
BAX, NOL9, RCL1, MARCHF7, ATP13A3, COX11, VEZF1, PPP3CC, CYB561, CCDC47, MIOS, SH2D7, HIP1, LIN28B, BANP, TRAK2, GSE1, SANBR, SLC25A11, MIER1, SUPT5H, CALM3, SUMO2, ARHGEF12, DICER1,
CLOCK, TMEM145, TMEM11, NAT14, KDELR3, EIF5, MXI1, AURKAIP1, ME2, KBTBD2, NOSIP, CLDN6, NR4A1, CCDC159, KLLN, RPS19, INCA1, SOCS2, LAMP1, CLTB, G0S2, CHTF18, FSCN1, UBTD1, TUBB,
DDX51, CUEDC1, XK, ZFYVE9, CXCL2, GORASP2, TEF, SLC29A1, PTGER2, ADRA2B, SLC35D2, HK1, MDH2, PEX1, PNMT, SNX17, MYO1C, ACTB, CLEC16A, DNAJC27, BCAR1, ACVR2B, SGO2, CFL1, PTPN4,
HDAC10, LRRC28, SCAP, CNP, CDKL1, DDX42, ACCS, MARCHF10, ZZZ3, TBXAS1, ACTN1, TGIF1, REPS1, HSPA4, PPP4R3B, PGRMC2, MRPL38, ADRM1, REEP6, MPC2, CTBP1, DEGS1, HDAC4, CDC34, SSBP3,
ADNP, ATXN2, PER3, CLCN7, STRADB, CERCAM, UVSSA, ATP5PB, MPP3, CERS2, MRPL57, CCND1, RPUSD1, SNAP23, BRD3, ADAP1, DDIT4, KPNA2, NFE2L2, NDST2, HOOK3, TSNARE1, CTSA, RNF170, RNF130,
SLC36A4, FBXL5, TLCD4, MINDY4, HBG2, PPM1L, WASL, RUNX1T1, UHRF2, STARD3, GIGYF2, MEX3B, TRAPPC10, TPR, ZNF236, HMG20A, HIPK2, ESRRA, HGS, TMEM229B, ARID1A, RETREG2, CCDC91, IL11, BAIAP2L1,
MCUB, FLNA, FBXW11, ADSS1, P2RX6, PAXIP1, NOTUM, ANKRD12, CHCHD7, EIF4A3, APBA2, CHTF8, TACC1, IL5, RAB9A, CCDC6, ADAMTS3, DVL1, RAD23B, ATF7-NPFF, AMH, ADGRL1, TLCD4-RWDD3, NR2C2, ZNF268,
CDK14, TMEM87B, PDXK, COMT, ORAI1, WAPL, TBCEL, BICRAL, SZT2, SLC44A1, DYRK1A, TMEM201, FNDC4, DPP7, RABGGTA, MIB2, KLHL17, FEV, YWHAH, TPRKB, BCL2L13, GPBP1, TMEM191C, CCT8, ARID3A,
KIF18B, EP400, TENT4A, ISLR2, DIRAS1, PAFAH1B3, CSKMT, TFR2, RPS6, APLP2, CDK5R1, CCNJ, TPI1, IGF2BP3, ABHD13, RFX1, NME3, MED22, FNDC3A, UPP2, PRR5, STRIP1, WNT11, MIDEAS, ELAC1,
SYNGR2, ISYNA1, TAB3, NIFK, IREB2, VWA7, IMPDH1, AAAS, DNAJC5, TMEM132A, ORAI3, SIRT5, NR6A1, ADO, CLSTN1, BMI1, PLEKHH3, LPXN, AP3M2, ARRDC1, DARS1, DHRS4L2, PIGK, TATDN2, CSTF1,
EHD1, HDAC6, TLE2, KCNS2, CSNK1G2, UIMC1, TRIM6, AP5B1, LRSAM1, LENEP, CRK, LIMS1, WNK4, SHB, GRIK4, INHA, GOLGA8B, LTBP4, NIN, CANX, FOXK2, CHMP2A, ATXN2L, MMS22L, GCSH,
CCNT1, ANXA2, PANX2, RHOT2, OBSCN-AS1, PRR12, RUNX2, GXYLT1, CSNK1E, DOC2A, OLFM2, RTN4R, BCORL1, DCLRE1B, KIF1B, WDR77, ZYG11B, PLEKHA1, TRAPPC2, ARPC1B, VPS37D, AANAT, ANTKMT, ANKRD28, GSR,
ELAVL1, MACO1, SAMD11, TFEB, MATR3, STK4, ZFP91, ZFP36L2, NOL4L, RPL17, MAML3, TRAPPC2B, NOP14, TMEM79, FAM199X, CNPPD1, SUPT4H1, ZNF671, MICU2, GTPBP3, GUK1, PSMD5, PTGR3, NFE2, MICOS10,
MTCL1, PROS1, SCRIB, ERLIN1, NOC4L, PPP1R14A, DKKL1, ZYG11A, KRAS, TSHZ1, ANKFY1, CYTH4, TGOLN2, CARINH, ZNF513, SFXN5, TECPR2, DPP9, SMG5, HLA-DMA, SUGP1, MARCHF2, RHPN2, RTN4RL2, FAM20B,
FBXO6, ZFC3H1, GLCE, MFAP3L, DDHD2, CEBPD, FAT1, GLIPR2, WHRN, MANSC1, ZNF706, SSH1, PTPN18, FAM111A, RPS11, SMAD2, RHBDL1, ZNF276, MPC1, CELF1, NSD2, CD68, PAQR9, GPHRA, ARC,
PRSS16, TNIP2, ITM2C, ODC1, CDK12, MED8, EOGT, TAS1R1, PLAU, PHF3, SP1, GPATCH3, RNF207, CTNNBIP1, DCUN1D2, GGNBP2, STX16-NPEPL1, C11orf68, LMBR1, STKLD1, KIAA1191, ZDHHC7, TESC, TRDMT1, SLC12A2,
TADA3, HSF2BP, CARHSP1, GEMIN8, JADE2, SLC9D1, MNT, ADARB1, PURA, ATXN1L, LTV1, BMP1, AP2A2, BRD2, CAST, NCAPG2, SF1, PRICKLE3, OCRL, DLGAP4, DAO, TAL1, SLC2A13, SDHA, CS,
MKRN2, C2CD2L, CTDSP2, DAAM1, MAP1LC3B2, RHCE, WNK2, TIPIN, IRF2BP1, ABR, STAG2, GCLM, TCP11L1, ISG20, REV3L, DZIP3, HACL2, FGFR3, MAU2, MAP2K2, RAI14, PUF60, BAD, NES, RRM2,
NR1D2, CHPF, C8orf82, AGO3, RNF146, RBM48, VPS13D, LMNTD2, YPEL1, PMAIP1, NRBP2, TF, LTBR, DOCK9, RNF220, USP13, MAPK6, URI1, USP40, NIPSNAP3B, ELOVL1, TPD52, APOC1, AKAP11, IBA57,
COX7B, UBTF, CBX4, MTIF2, SLC40A1, CFAP251, AGFG2, IER2, TMEM183A, SYCE1L, TM2D3, PCGF3, MYO18A, EXOSC6, USP24, KLF10, DENR, KCTD18, SACM1L, TRIM6-TRIM34, CYRIB, RBM39, QKI, POP7, PRKAR2B,
KLK1, GRK4, ZCCHC2, SDK2, CAPN2, FERMT3, INKA2, VSTM4, USP54, PGAM5, CDS1, NFIC, TNS2, GOLPH3, MBTPS1, PYGO2, DNM2, SEMA7A, SUMO3, REPIN1, SLC43A3, NIPSNAP3A, KIAA0232, FOXD3, UGP2,
ZBTB35, ZFP30, PCBD2, KIF5B, SNX5, JAK1, ARID1B, MAD1L1, EIF2B4, MANBAL, BTBD10, RUFY3, RAB26, ATF7, PKM, SEPTIN7, SIPA1, DCTN2, PHF19, GGA2, APOBEC3D, PDE8A, ODR4, CRELD1, CTDSP1,
TRIM28, MYL5, PLEKHG4, DNM1L, RAVER2, ARL16, BNIP3, CADM1, BCOR, PROKR1, GCLC, LUC7L2, ANO8, DNAJB2, UBE2E3, OTUB2, TSPAN3, FAM135A, LDB1, MAST3, EGFL7, TMPO, TSPYL6, SEMA4C, MRO,
PACSIN3, ROGDI, DERPC, PTPMT1, SIL1, SKA3, POU2F2, SLC10A3, C11orf98, MAP7D1, INTS11, UBR5, PTOV1, AFG3L2, RNF157, CALM2, NCAPG, ARHGEF19, PISD, RILP, FOXO6, MAP1LC3A, NEDD1
